AP-1 transcription factor
Homo sapiens, Harmonizome dataset InterPro Predicted Protein Domain Annotations

Link: https://www.ebi.ac.uk/interpro/entry/IPR000837
Set type: protein domain
Association: protein-protein domain associations by sequence similarity to domain signatures
Measurement: association by computational motif search

Genes (9):
- ATF3 (activating transcription factor 3)
- BATF (basic leucine zipper ATF-like transcription factor)
- BATF2 (basic leucine zipper ATF-like transcription factor 2)
- BATF3 (basic leucine zipper ATF-like transcription factor 3)
- FOS (Fos proto-oncogene, AP-1 transcription factor subunit)
- FOSB (FosB proto-oncogene, AP-1 transcription factor subunit)
- FOSL1 (FOS like 1, AP-1 transcription factor subunit)
- FOSL2 (FOS like 2, AP-1 transcription factor subunit)
- JDP2 (Jun dimerization protein 2)
